Organism: Macaca mulatta
Source: Gene Ontology annotations
Aspect: biological process
Evidence codes: IEA electronic annotation

Genes annotated directly (2):
- DNASE1 (deoxyribonuclease 1): involved in, IEA
- DNASE1L3 (deoxyribonuclease 1L3): involved in, IEA

GO term: regulation of neutrophil mediated cytotoxicity
Any process that modulates the rate, frequency or extent of neutrophil mediated killing of a target cell, the directed killing of a target cell by a neutrophil.
Identifier: GO:0070948
Synonyms: regulation of neutrophil mediated cell killing
Parent terms: is a regulation of leukocyte mediated cytotoxicity; is a regulation of myeloid leukocyte mediated immunity
Regulates: regulates neutrophil mediated cytotoxicity
